# Venous Endothelial cell - Respiratory System

Organism: Homo sapiens
Source: Enrichr library HuBMAP ASCTplusB augmented 2022
Set type: marker genes of a cell type
Resource: https://hubmapconsortium.github.io/ccf-asct-reporter/

Genes (104):
ACKR1 ADCY6 ADGRA3 AGAP1 AGRN AJUBA AMOTL2 ANKRD50 APLNR APP AQP4 ARHGAP23 ARHGEF15 ARHGEF17 BCAR1 BMP1 C7 CASKIN2 CCL14 CCL19 CCL21 CCM2L CD34 CD93 CDR2L
CNN3 CNOT12 COL6A5 COX4I2 CPA3 CTNND1 CYYR1 DDR1 DOCK6 DPT ECRG4 EGFL6 ENAH EPHB4 ERG FAM107A FAT1 FCN3 FERMT2 FHL5 FKBP9 FMO2 GJA4 GJA5 GLIS2
GPIHBP1 HDC ITGA3 KANK2 KCNA5 KCNK17 KIF1C KIRREL1 LAMB1 LAMC1 LCN6 LRP6 LYVE1 MAGI1 MMRN1 MTSS2 MYO1B NIBAN2 NLGN2 NR2F1 NR2F2 NUAK1 NXN OBSL1 PACSIN3
PARVA PCGF2 PDZRN4 PLS3 PLVAP PTPN21 PTPRF RAI14 RAMP2 RAMP3 RBFOX2 REM1 RHBDF1 SELE SELP SFRP2 SH3RF1 SIX5 SLC6A9 SMOC2 SPARCL1 SYDE1 TANC1 TDRD10 TJP1
TPSAB1 VWF YAP1 ZNF629
